# action potential (GO:0001508)

Organism: Mus musculus
Source: miEAA, GO Annotations indirect mature

microRNAs (44):
- mmu-let-7b-5p
- mmu-miR-124-3p
- mmu-miR-136-5p
- mmu-miR-15a-5p
- mmu-miR-181a-5p
- mmu-miR-190a-5p
- mmu-miR-1958
- mmu-miR-216a-5p
- mmu-miR-216b-5p
- mmu-miR-223-3p
- mmu-miR-24-3p
- mmu-miR-26a-5p
- mmu-miR-296-3p
- mmu-miR-297a-5p
- mmu-miR-297b-5p
- mmu-miR-297c-5p
- mmu-miR-301b-3p
- mmu-miR-3071-5p
- mmu-miR-3087-3p
- mmu-miR-30e-5p
- mmu-miR-3110-3p
- mmu-miR-3110-5p
- mmu-miR-329-3p
- mmu-miR-335-3p
- mmu-miR-339-5p
- mmu-miR-362-3p
- mmu-miR-374c-5p
- mmu-miR-466f-3p
- mmu-miR-466i-3p
- mmu-miR-466q
- mmu-miR-467f
- mmu-miR-5119
- mmu-miR-5125
- mmu-miR-541-5p
- mmu-miR-582-5p
- mmu-miR-669c-3p
- mmu-miR-669m-3p
- mmu-miR-694
- mmu-miR-743a-3p
- mmu-miR-743b-3p
- mmu-miR-758-3p
- mmu-miR-760-5p
- mmu-miR-7b-5p
- mmu-miR-9-5p
